abnormal ependyma motile cilium physiology
Mus musculus, Mouse Genome Informatics, Mammalian Phenotype annotations of single-gene genotypes

any functional anomaly of the tiny, motile hair-like projections from the epithelial cells that line the ventricles in the brain and the central canal of the spinal cord, which beat in concert and to move cerebrospinal fluid around the central nervous system

Identifier: MP:0011068
Synonyms: abnormal ependyma motile cilia physiology
Parent terms: is a abnormal nervous system physiology; is a abnormal motile cilium physiology
Child terms with annotated genes: abnormal brain ependyma motile cilium physiology (17)

Genes whose perturbation gives this phenotype (1):
- Ift38 (intraflagellar transport 38): Cluap1<tm1.2Hmd>/Cluap1<tm1.2Hmd> PMID:23742838

Further genes annotated to more specific terms (17):
Ak9, Arl6, Ccdc39, Cfap54, Clxn, Dnaaf11, Dnaaf2, Dnaaf4, Dnaaf5, Drc4, Efhc1, Hoatz, Hydin, Pdcd6ip, Rsph9, Ulk4, Zmynd10
